Organism: Drosophila melanogaster
Source: Alliance of Genome Resources disease annotations
Evidence codes: IEA electronic annotation

Associated genes (1):
- unc-104 (uncoordinated-104): implicated via orthology, IEA based on KIF1A (Hsa)

Disease: hereditary spastic paraplegia 30B
A hereditary spastic paraplegia 30 that has material basis in homozygous mutation in the KIF1A gene on chromosome 2q37.
Identifier: DOID:0070646
Synonyms: autosomal recessive spastic paraplegia 30; autosomal recessive spastic paraplegia 30B; SPG30B
Parent terms: is a autosomal recessive disease; is a hereditary spastic paraplegia 30
